# developmental growth involved in morphogenesis (GO:0060560)

Organism: Mus musculus
Source: miEAA, GO Annotations indirect mature

microRNAs (4):
- mmu-miR-15a-5p
- mmu-miR-466l-3p
- mmu-miR-686
- mmu-miR-7b-5p
